Compound: PD193626
Species: Homo sapiens
Database: Probes & Drugs

Targets (7):
- F11 (coagulation factor XI): biochemical pActivity 7.89
- F12 (coagulation factor XII): inhibitor; covalent; biochemical pActivity 6.72
- KLKB1 (kallikrein B1): biochemical pActivity 7.35
- PLG (plasminogen): biochemical pActivity 6.41
- PRSS1 (serine protease 1): biochemical pActivity 7.28
- PRSS2 (serine protease 2): biochemical pActivity 7.28
- PRSS3 (serine protease 3): biochemical pActivity 7.28
